Organism: Rattus norvegicus
Source: Gene Ontology annotations
Aspect: cellular component
Further genes annotated only to more specific terms: 1301
Evidence codes: IEA electronic annotation

Genes annotated directly (2):
- Vrk2 (VRK serine/threonine kinase 2): located in, IEA
- Nxf2 (nuclear RNA export factor 2): located in, IEA

GO term: organelle envelope
A double membrane structure enclosing an organelle, including two lipid bilayers and the region between them. In some cases, an organelle envelope may have more than two membranes.
Identifier: GO:0031967
Parent terms: is a cellular anatomical structure; part of membrane-bounded organelle; part of intracellular organelle
Child terms with annotated genes: nuclear envelope (496); mitochondrial envelope (833); organelle inner membrane (532); organelle outer membrane (247); organelle envelope lumen (106)
